Disease: congenital disorder of glycosylation Ie
Species: Rattus norvegicus
Database: Alliance of Genome Resources disease annotations
Description: A congenital disorder of glycosylation I that is characterized by psychomotor delay, seizures, hypotonia, facial dysmorphism and microcephaly and has material basis in homozygous or compound heterozygous mutation in the DPM1 gene on chromosome 20q13.
Identifier: DOID:0080557
Synonyms: CDG1E; CDG Ie; CDGIe; congenital disorder of glycosylation 1e; congenital disorder of glycosylation type 1E; congenital disorder of glycosylation, type IE
Parent terms: is a congenital disorder of glycosylation type I; is a autosomal recessive disease
Evidence codes: IEA electronic annotation

Associated genes (1):
- Dpm1 (dolichyl-phosphate mannosyltransferase subunit 1, catalytic): implicated via orthology, IEA based on DPM1 (Hsa)
